Organism: Schizosaccharomyces pombe
Source: Gene Ontology annotations
Aspect: molecular function
Evidence codes: EXP inferred from experiment; IBA biological aspect of ancestor; IGI genetic interaction; IMP mutant phenotype; IPI physical interaction; ISM sequence model; NAS non-traceable author statement; TAS traceable author statement

Genes annotated directly (10):
- ccp1: enables, IPI with cnp1 (has input cnp1) PMID:27666591; IPI with pht1 (has input pht1) PMID:27666591
- ani1 (FKBP-type peptidyl-prolyl cis-trans isomerase): enables, ISM
- hrp1: enables, NAS (has input cnp1)
- spt16: enables, IMP PMID:23028377
- sim3: enables, EXP (happens during mitotic interphase; has input cnp1; part of CENP-A containing chromatin assembly) PMID:18158900; EXP (has input cnp1; part of CENP-A containing chromatin assembly) PMID:18158900; EXP (has input cnp1) PMID:23089178
- scm3: enables, NAS (has input cnp1); EXP (has input cnp1; occurs in chromosome, centromeric core domain; part of CENP-A containing chromatin assembly) PMID:19217404
- asf1: enables, EXP (has input cnp1) PMID:23089178
- swc2: enables, IBA
- gar2 (nucleolin): enables, TAS PMID:32454109
- fft3 (protein Fft3): enables, IGI with mis6 (has input cnp1) PMID:35970865

Further genes annotated to more specific terms (21):
abo1, abo2, chz1, hip1, hip3, hip4, mcm2, mis16, mrc1, nap1, nap2, pcf1, pcf2, pcf3, pob3, prw1, rtt106, slm9, spt2, spt6, swr1

GO term: histone chaperone activity
Binding to and carrying a histone or a histone complex to unload or deposit it as a nucleosome. The histone can be newly synthesized or result from nucleosome disassembly (either spontaneously, or by a histone chaperone).
Identifier: GO:0140713
Synonyms: histone carrier activity
Parent terms: is a protein carrier activity
Child terms with annotated genes: H3-H4 histone complex chaperone activity (17); H2A-H2B histone complex chaperone activity (6); ATP-dependent histone chaperone activity (5)
